Organism: Homo sapiens
Source: DSigDB
Evidence: kinase inhibitor profiling, Roche panel

Targets (3):
- FYN (FYN proto-oncogene, Src family tyrosine kinase): Ki 12.5893 nM
- EPHA2 (EPH receptor A2): Ki 12.5893 nM
- CSF1R (colony stimulating factor 1 receptor): Ki 10.0 nM

Compound: Kinome_3623
